Organism: Homo sapiens
Source: Gene Ontology annotations
Aspect: cellular component
Evidence codes: IBA biological aspect of ancestor; IDA direct assay; IEA electronic annotation

Genes annotated directly (8):
- SELENOS (selenoprotein S): part of, IDA PMID:15215856; IBA
- VCP (valosin containing protein): part of, IDA PMID:15215856; IDA PMID:17872946; IEA
- HM13 (histocompatibility minor 13): part of, IDA PMID:25239945
- AMFR (autocrine motility factor receptor): part of, IDA PMID:17872946
- SYVN1 (synoviolin 1): part of, IDA PMID:21454652
- SEL1L (SEL1L adaptor subunit of SYVN1 ubiquitin ligase): part of, IDA PMID:21454652
- DERL1 (derlin 1): part of, IDA PMID:15215856; IDA PMID:17872946; IDA PMID:25239945
- RNF139 (ring finger protein 139): part of, IDA PMID:25239945; IBA

GO term: Derlin-1 retrotranslocation complex
A protein complex that functions in the retrotranslocation step of ERAD (ER-associated protein degradation), and includes at its core Derlin-1 oligomers forming a retrotranslocation channel.
Identifier: GO:0036513
Synonyms: Derlin-1 complex; Derlin-1 protein dislocation complex; Derlin-1 retro-translocation complex; Derlin-1 retrotranslocon; ERAD protein dislocation complex
Parent terms: is a membrane protein complex; is a endoplasmic reticulum protein-containing complex; part of endoplasmic reticulum membrane
